microRNA set: negative regulation of chemokine-mediated signaling pathway (GO:0070100)
Species: Mus musculus
Database: miEAA, GO Annotations indirect mature

microRNAs (39):
- mmu-miR-148b-3p
- mmu-miR-324-3p
- mmu-miR-19b-3p
- mmu-miR-24-3p
- mmu-miR-140-5p
- mmu-miR-882
- mmu-miR-297b-3p
- mmu-miR-741-3p
- mmu-miR-466d-3p
- mmu-miR-467g
- mmu-miR-3473b
- mmu-miR-1964-5p
- mmu-miR-669m-3p
- mmu-miR-3473a
- mmu-miR-301b-3p
- mmu-miR-15a-5p
- mmu-miR-297a-5p
- mmu-miR-466e-3p
- mmu-miR-876-3p
- mmu-let-7b-5p
- mmu-miR-466l-3p
- mmu-miR-185-5p
- mmu-miR-152-3p
- mmu-miR-7b-5p
- mmu-miR-669f-3p
- mmu-miR-5114
- mmu-miR-546
- mmu-miR-340-5p
- mmu-miR-3065-5p
- mmu-miR-666-3p
- mmu-miR-9-5p
- mmu-miR-466n-3p
- mmu-miR-1264-3p
- mmu-miR-3106-5p
- mmu-miR-466a-3p
- mmu-miR-541-5p
- mmu-miR-1188-5p
- mmu-miR-148a-3p
- mmu-miR-3092-3p
